Organism: Homo sapiens
Source: miEAA, GO Annotations indirect mature

microRNAs (12):
hsa-miR-101-3p hsa-miR-122-5p hsa-miR-144-3p hsa-miR-16-5p hsa-miR-30a-5p hsa-miR-320a-3p hsa-miR-499a-3p hsa-miR-499b-3p hsa-miR-520d-5p hsa-miR-524-5p hsa-miR-582-5p hsa-miR-6504-3p

microRNA set: tRNA 2'-phosphotransferase activity (GO:0000215)
